Gene set: regulation of release of sequestered calcium ion into cytosol (GO:0051279)
Species: Danio rerio
Database: FishEnrichr library GO Biological Process 2018
Set type: genes annotated to a Gene Ontology biological process

Genes (14):
- casq1b (calsequestrin 1b)
- casq1a (calsequestrin 1a)
- aplnra (apelin receptor a)
- si:dkeyp-69c1
- trdn (triadin)
- selenon (selenoprotein N)
- bcl2l10 (BCL2 like 10)
- si:ch211-215c18
- thy1 (Thy-1 cell surface antigen)
- dhrs7ca (dehydrogenase/reductase 7Ca)
- casq2 (calsequestrin 2)
- aplnrb (apelin receptor b)
- si:ch211-266g18
- stac3 (SH3 and cysteine rich domain 3)
